Compound: PI4KIIIbeta-IN-10
Species: Homo sapiens
Database: Probes & Drugs

Targets (4):
- PIK3C2G (phosphatidylinositol-4-phosphate 3-kinase catalytic subunit type 2 gamma): cellular pActivity 6.0
- PIK3CD (phosphatidylinositol-4,5-bisphosphate 3-kinase catalytic subunit delta): biochemical pActivity 6.14
- PIK3CG (phosphatidylinositol-4,5-bisphosphate 3-kinase catalytic subunit gamma): cellular pActivity 4.7
- PIK3CA (phosphatidylinositol-4,5-bisphosphate 3-kinase catalytic subunit alpha): cellular pActivity 5.0
